Organism: Homo sapiens
Source: Enrichr library Virus-Host PPI P-HIPSTer 2020
Set type: human proteins that interact, or are predicted to interact, with a virus or viral protein
Resource: http://phipster.org/

Genes (29):
- APP (amyloid beta precursor protein)
- ATM (ATM serine/threonine kinase)
- BAG3 (BAG cochaperone 3)
- BRCA1 (BRCA1 DNA repair associated)
- CTNNB1 (catenin beta 1)
- EGFR (epidermal growth factor receptor)
- ELAVL1 (ELAV like RNA binding protein 1)
- EP300 (EP300 lysine acetyltransferase)
- ESR1 (estrogen receptor 1)
- FN1 (fibronectin 1)
- GRB2 (growth factor receptor bound protein 2)
- SFN (stratifin)
- SMAD1 (SMAD family member 1)
- SMAD2 (SMAD family member 2)
- SMAD3 (SMAD family member 3)
- SMAD4 (SMAD family member 4)
- SMAD5 (SMAD family member 5)
- SMAD9 (SMAD family member 9)
- SRC (SRC proto-oncogene, non-receptor tyrosine kinase)
- STAT1 (signal transducer and activator of transcription 1)
- STAT3 (signal transducer and activator of transcription 3)
- SUMO2 (small ubiquitin like modifier 2)
- VCAM1 (vascular cell adhesion molecule 1)
- YWHAB (tyrosine 3-monooxygenase/tryptophan 5-monooxygenase activation protein beta)
- YWHAE (tyrosine 3-monooxygenase/tryptophan 5-monooxygenase activation protein epsilon)
- YWHAG (tyrosine 3-monooxygenase/tryptophan 5-monooxygenase activation protein gamma)
- YWHAH (tyrosine 3-monooxygenase/tryptophan 5-monooxygenase activation protein eta)
- YWHAQ (tyrosine 3-monooxygenase/tryptophan 5-monooxygenase activation protein theta)
- YWHAZ (tyrosine 3-monooxygenase/tryptophan 5-monooxygenase activation protein zeta)

Set: Human gammaherpesvirus 8 vIRF-2 (gene: vIRF-2)
